Organism: Mus musculus
Source: miEAA, miRTarBase mature

microRNAs (2):
mmu-miR-3102-3p mmu-miR-24-3p

microRNA set: Nme7
